GO term: nucleus-vacuole junction
Species: Aspergillus nidulans FGSC A4
Database: Gene Ontology annotations
Description: An organelle membrane contact site formed between the vacuole membrane and the outer nuclear membrane. In S. cerevisiae these contacts are mediated through direct physical interaction between Vac8p and Nvj1p.
Identifier: GO:0071561
Synonyms: nucleus-vacuole membrane contact site; NV junction; NVJ
Parent terms: is a organelle membrane contact site
Aspect: cellular component
Evidence codes: IBA biological aspect of ancestor; IEA electronic annotation

Genes annotated directly (2):
- ANIA_00576 (ubiquitin-binding serine/threonine protein kinase VPS15): is active in, IBA
- vac8 (protein anchor VAC8): located in, IEA
